# cardiac septum development

Organism: Rattus norvegicus
Source: Gene Ontology annotations
Aspect: biological process
Evidence codes: IEA electronic annotation; ISO sequence orthology

The progression of a cardiac septum over time, from its initial formation to the mature structure.

Genes annotated directly (3):
- Gata4 (GATA binding protein 4): involved in, IEA; ISO
- Smad4 (SMAD family member 4): involved in, IEA; ISO
- Tbx20 (T-box transcription factor 20): involved in, IEA; ISO

Genes annotated directly: acts upstream of or within, ISO (16):
- Pcsk5 (proprotein convertase subtilisin/kexin type 5)
- Ap2b1 (adaptor related protein complex 2 subunit beta 1)
- Prdm1 (PR/SET domain 1)
- Plxnd1 (plexin D1)
- Snx17 (sorting nexin 17)
- Lrp1 (LDL receptor related protein 1)
- Adamts6 (ADAM metallopeptidase with thrombospondin type 1 motif, 6)
- Ndst1 (N-deacetylase and N-sulfotransferase 1)
- Cntrl (centriolin)
- Pde2a (phosphodiesterase 2A)
- Tab1 (TGF-beta activated kinase 1/MAP3K7 binding protein 1)
- Fuz (fuzzy planar cell polarity protein)
- Myh10 (myosin heavy chain 10)
- Cplane1 (ciliogenesis and planar polarity effector complex subunit 1)
- Kif7 (kinesin family member 7)
- Zbtb14 (zinc finger and BTB domain containing 14)

Further genes annotated to more specific terms (115):
Matr3, Isl1, Stra6, Mir20a, Mdm2, Cxcr4, Matr3-ps2, Jag1, Id2, Nog, Hey2, Maml1, Nrp1, Eng, Sema3c, Gata6, Ank2, Nphp3, Smo, Tgfb2, Mir19a, Smad6, Mir92a2, Kcnj8, Dnm2,
Nfatc1, Gja5, Vangl2, Nprl3, Heg1, Xirp2, Mir18a, Frs2, Mks1, Gata3, Tgfbr2, Nkx2-5, Tgfbr1, Luzp1, Rbpj, Fgfrl1, Zfpm1, Ptk7, Parva, Sox4, Hectd1, Prox1, Mir19b1, Aplnr, Ltbp1,
Fzd2, Ift88, Slit3, Mdm4, Trip11, Tbx5, Egln1, Slit2, Hey1, Dctn5, Sav1, Bmp4, Cfc1, Dnah11, Cited2, Dhrs3, Sox11, Wnt5a, Smarca4, Rbm15, Adamts19, Lmo4, Hes1, Ccn1, Rara,
Hoxa13, Bmp7, Fzd1, Fgf8, Lrp2, Notch1, Tp53, Hand1, Wnt11, Mir92a1, Sall4, Bmpr2, Zfpm2, Mir106a, Pitx2, Acvr1, Dvl3, Fgfr2, Sall1, Tbx2, Nos3, Nrp2, Tbx3, Notch2, Smad7,
Sufu, Robo2, Tgfbr3, Bmp5, Bmpr1a, Nsd2, Robo1, Chd7, Mir17, Msx2, Rarb, Tbx1, Mir19b2, Heyl, Pax8

Identifier: GO:0003279
Synonyms: heart septum development
Parent terms: is a animal gross anatomical part developmental process; part of cardiac chamber development
Child terms with annotated genes: ventricular septum development (91); atrial septum development (23); cardiac septum cell differentiation (5); cardiac septum morphogenesis (89)
